Organism: Homo sapiens
Source: ChEA3 tissue library, lymphatic
Content: genes co-expressed with the factor in samples of this tissue

Co-expressed genes (300):
RP11-211G3.2, FAM86B3P, ZNF316, PDPK1, NUDT3, RP11-291L22.9, CARD14, BRI3BP, CROCCP3, CCDC200, FAM157A, FAM231D, GLUD1P3, RP11-574K11.31, IFNAR2, ATXN3L, RP11-834C11.7, GS1-114I9.3, AC023908.1, CYP4F29P, AC098826.5, SULT1A3, GRIP2, SMG1P7, ZNF705A,
IL17RA, LIMD1, LINC00680, CTD-2311M21.2, RP11-384K6.6, RP11-43F13.1, MNT, CMTM2, SDHAP1, GJA9, GTF2IP12, RP11-496H1.1, PSPC1P1, NKX6-2, ZSWIM8, TMED6, POLR1HASP, SIGLEC10, RP11-206L10.2, TBC1D14, HCG27, HLA-L, HAPSTR1, SIGLEC14, RP11-274B21.2,
RP11-348H3.4, Z97634.3, PTEN, CECR7, RP11-723O4.3, PDPR, KCNE3, RP11-848G14.2, PDPK2P, LINC01347, CCDC180, LRRC37BP1, NBPF11, METTL21EP, RP11-504P24.3, PTCHD3P1, JRK, USP3, PDP2, ZNF710, IL9RP3, GOLGA2P11, OR7E38P, CYP4A26P, RP11-894J14.5,
FRG2KP, AC010980.2, MRPS31P5, WDR81, PRSS51, GTF2IP20, AF011889.5, TMC3, RP11-763B22.3, OR2A9P, ADAM20P1, TRIM56, HCAR2, GANC, NPPA, INSL6, CLCN6, AC144568.4, ZNF154, RP11-55J15.2, SCN9A, PPP1R9B, OR2A1, SLC71A3P, SRP54-AS1,
RP11-458D21.5, RPL23AP34, C6orf47, RP11-481L19.3, RP11-381O7.3, RP11-403I13.9, RP3-449O17.1, AC004381.8, OR5BK1P, L3MBTL2, RP11-403I13.4, AC007272.3, AC000095.12, RP11-74M13.5, MANEAL, ZNF267, PPP1R2P1, RP11-756A22.7, ZC3H12B, ABHD16A, GPR79P, RPS21P4, RP11-23J9.6, ZFP92, STRIP1,
RP11-69H7.2, PKD1L3, PFN1P6, CCDC196, RP11-50E11.2, GS1-600G8.4, AC010547.9, SEPTIN14P19, ADAP2, BANP, PGA4, RBBP4P2, SLX1B, XXBAC-BPG32J3.20, AC007875.2, ADRA1A, TMEM102, SPDYE2B, CAPN3, AP005242.1, SULT1A2, PFN1P3, SPDYE6, KCNJ13, MATN1,
RP11-403P17.5, ANKRD20A5P, RP11-402G3.3, PLGLB1, RP11-23J9.7, XX-FW81066F1.2, RTL1, ZFP90, ZC3H10, PRM2, RP5-1173I20.1, MRPL35P3, RP13-210D15.9, KIAA0040, R3HDM2, XXBAC-BPG181B23.6, EXO5, FDPSP7, KRTAP5-2, ZNF761, RPL23AP1, PLA2G15, C16orf82, CTD-2666L21.1, MICE,
ARIH2, EIF4ENIF1, CREB1, AC096579.13, CST13P, AGAP4, SLC30A5, ADRB3, RP11-141C7.2, P2RX7, RP11-382B18.5, SPDYE1, NUPR2, INHCAP, GLUD1P2, CD99P1, RNY4P13, EFR3B, NAA60, SLC68A1, TP53TG3D, ST3GAL1P1, RP11-236F9.2, ANKRD18DP, RP11-113D6.10,
YTHDF3, OGFRL1, TAF1, AC016582.2, RP11-505K9.4, RP11-244E17.1, UNC119B, NUTM2D, CXorf51B, MLYCD, AGAP5, RP11-574E24.3, GNRHR, RP11-231C14.6, E2F4, BRD3OS, AC009120.3, RP11-266K4.1, RP11-104G3.2, BMS1P4, PDZK1P1, RAB28P5, UBXN8, RPL23AP87, CR848007.2,
RPSAP65, RP13-228J13.10, NUTM2B, TUBA3C, TAOK1, RP11-553K23.2, NBPF12, TRGV1, RP11-697N18.3, ALX3, AC025263.3, ROCK1, DEFB109D, CFAP410, C11orf97, LBX2, RP1-172H20.4, ZNF518A, CCDC192, DCP1A, LRRC8B, HMBOX1, CT83, AC093642.5, BP-2171C21.2,
RP11-690I21.3, CATSPERZ, RP11-474N8.9, RP11-402G3.5, RP11-353N4.5, RP5-937E21.8, CYP4F25P, OR2A20P, RP11-84A14.6, MAPKBP1, GAN, LRIG2, RPS4XP16, TAS2R1, CCDC150P1, RP11-108M9.5, RP11-1305N21.3, ANKRD18CP, RP4-758J24.4, CSPG4P5, ZNF23, RP11-343C2.7, DMAC2L, LINC00674, H2BC1,
DEFB109A, RP13-33H18.1, RP11-495P10.10, RP11-369J21.13, RP11-249L12.1, HSFY2, PFN1P4, TMEM260, RAB3A, TRPC5OS, RP11-262H14.11, BPIFB9P, GS1-259H13.13, FTCDNL1, TMEM191B, DUSP19, HCG22, PPP1R2B, CH17-472G23.2, RP11-307F22.2, RP11-113C12.4, HMGN2P27, VPS11, RP11-586K12.13, DLEU1

Transcription factor: ZNF275 (zinc finger protein 275)
